Organism: Homo sapiens
Source: Harmonizome dataset DisGeNET Gene-Disease Associations
Set type: disease
Association: gene-disease associations curated from genetic association studies
Measurement: genetic association by data aggregation from genome-wide association and other genetic association studies

Genes (96):
- ABCB1 (ATP binding cassette subfamily B member 1)
- ACAD8 (acyl-CoA dehydrogenase family member 8)
- ADCY9 (adenylate cyclase 9)
- AKT1 (AKT serine/threonine kinase 1)
- AKT2 (AKT serine/threonine kinase 2)
- ANXA2 (annexin A2)
- ARID1A (AT-rich interaction domain 1A)
- BCL2 (BCL2 apoptosis regulator)
- BCL2L11 (BCL2 like 11)
- BDNF (brain derived neurotrophic factor)
- CASP1 (caspase 1)
- CDK4 (cyclin dependent kinase 4)
- CDK6 (cyclin dependent kinase 6)
- CDKN1C (cyclin dependent kinase inhibitor 1C)
- CIB2 (calcium and integrin binding family member 2)
- CRLF2 (cytokine receptor like factor 2)
- CRP (C-reactive protein)
- CYP2B6 (cytochrome P450 family 2 subfamily B member 6)
- CYP3A5 (cytochrome P450 family 3 subfamily A member 5)
- CYP3A7 (cytochrome P450 family 3 subfamily A member 7)
- DPT (dermatopontin)
- DUSP1 (dual specificity phosphatase 1)
- ENO2 (enolase 2)
- FKBP4 (FKBP prolyl isomerase 4)
- FKBP5 (FKBP prolyl isomerase 5)
- FOS (Fos proto-oncogene, AP-1 transcription factor subunit)
- FOSB (FosB proto-oncogene, AP-1 transcription factor subunit)
- GLI2 (GLI family zinc finger 2)
- GORASP1 (golgi reassembly stacking protein 1)
- GRP (gastrin releasing peptide)
- HDAC2 (histone deacetylase 2)
- HDAC9 (histone deacetylase 9)
- HIF1A (hypoxia inducible factor 1 subunit alpha)
- HSP90AB1 (heat shock protein 90 alpha family class B member 1)
- IFNG (interferon gamma)
- IGF1 (insulin like growth factor 1)
- IKZF1 (IKAROS family zinc finger 1)
- IL1B (interleukin 1 beta)
- IL2 (interleukin 2)
- IL4 (interleukin 4)
- IL6 (interleukin 6)
- IL7 (interleukin 7)
- IL7R (interleukin 7 receptor)
- JAG1 (jagged canonical Notch ligand 1)
- JUN (Jun proto-oncogene, AP-1 transcription factor subunit)
- JUNB (JunB proto-oncogene, AP-1 transcription factor subunit)
- JUND (JunD proto-oncogene, AP-1 transcription factor subunit)
- KMT2A (lysine methyltransferase 2A)
- KRT20 (keratin 20)
- LCK (LCK proto-oncogene, Src family tyrosine kinase)
- MAP2K7 (mitogen-activated protein kinase kinase 7)
- MAPK8 (mitogen-activated protein kinase 8)
- MCL1 (MCL1 apoptosis regulator, BCL2 family member)
- MIF (macrophage migration inhibitory factor)
- MMP9 (matrix metallopeptidase 9)
- MS4A1 (membrane spanning 4-domains A1)
- MSH6 (mutS homolog 6)
- MTOR (mechanistic target of rapamycin kinase)
- MUC1 (mucin 1, cell surface associated)
- MYBBP1A (MYB binding protein 1a)
- NCOA2 (nuclear receptor coactivator 2)
- NLRP3 (NLR family pyrin domain containing 3)
- NR2C2 (nuclear receptor subfamily 2 group C member 2)
- NR3C1 (nuclear receptor subfamily 3 group C member 1)
- NR3C2 (nuclear receptor subfamily 3 group C member 2)
- PELP1 (proline, glutamate and leucine rich protein 1)
- PIK3CA (phosphatidylinositol-4,5-bisphosphate 3-kinase catalytic subunit alpha)
- PIK3CB (phosphatidylinositol-4,5-bisphosphate 3-kinase catalytic subunit beta)
- PIK3CD (phosphatidylinositol-4,5-bisphosphate 3-kinase catalytic subunit delta)
- PIK3CG (phosphatidylinositol-4,5-bisphosphate 3-kinase catalytic subunit gamma)
- POMC (proopiomelanocortin)
- RELA (RELA proto-oncogene, NF-kB subunit)
- RUNX1 (RUNX family transcription factor 1)
- S100A8 (S100 calcium binding protein A8)
- S100A9 (S100 calcium binding protein A9)
- SMARCA1 (SNF2 related chromatin remodeling ATPase 1)
- SOAT1 (sterol O-acyltransferase 1)
- SRC (SRC proto-oncogene, non-receptor tyrosine kinase)
- SRSF9 (serine and arginine rich splicing factor 9)
- SYT1 (synaptotagmin 1)
- TBC1D9 (TBC1 domain family member 9)
- TBL1XR1 (TBL1X/Y related 1)
- TGFB1 (transforming growth factor beta 1)
- TNF (tumor necrosis factor)
- TOP2A (DNA topoisomerase II alpha)
- UMOD (uromodulin)
- USP17L2 (ubiquitin specific peptidase 17 like family member 2)
- USP17L24 (ubiquitin specific peptidase 17 like family member 24)
- USP17L25 (ubiquitin specific peptidase 17 like family member 25)
- USP17L26 (ubiquitin specific peptidase 17 like family member 26)
- USP17L27 (ubiquitin specific peptidase 17 like family member 27)
- USP17L28 (ubiquitin specific peptidase 17 like family member 28)
- USP17L29 (ubiquitin specific peptidase 17 like family member 29)
- USP17L30 (ubiquitin specific peptidase 17 like family member 30)
- USP9X (ubiquitin specific peptidase 9 X-linked)
- WNK1 (WNK lysine deficient protein kinase 1)

Gene set: Glucocorticoid Receptor Deficiency
Link: https://www.disgenet.org/browser/0/1/0/C1841972
